Organism: Homo sapiens
Source: Probes & Drugs

Targets (6):
- IRAK1 (interleukin 1 receptor associated kinase 1): biochemical pActivity 5.85
- IRAK4 (interleukin 1 receptor associated kinase 4): biochemical pActivity 8.52; cellular pActivity 6.96
- NTRK1 (neurotrophic receptor tyrosine kinase 1): biochemical pActivity 6.57
- NTRK2 (neurotrophic receptor tyrosine kinase 2): biochemical pActivity 6.12
- NTRK3 (neurotrophic receptor tyrosine kinase 3): biochemical pActivity 6.57
- PIK3CD (phosphatidylinositol-4,5-bisphosphate 3-kinase catalytic subunit delta): biochemical pActivity 7.28

Compound: IRAK4-IN-14
